# Myotubular myopathy

Organism: Homo sapiens
Source: Enrichr library Rare Diseases GeneRIF Gene Lists
Set type: genes associated with a disease
Resource: https://www.ncbi.nlm.nih.gov/gene/about-generif

Genes (79):
- ACTA1 (actin alpha 1, skeletal muscle)
- ACTC1 (actin alpha cardiac muscle 1)
- ACTN1 (actinin alpha 1)
- AKT1 (AKT serine/threonine kinase 1)
- AMPH (amphiphysin)
- APP (amyloid beta precursor protein)
- BAG3 (BAG cochaperone 3)
- BIN1 (bridging integrator 1)
- CACNA1S (calcium voltage-gated channel subunit alpha1 S)
- CASQ1 (calsequestrin 1)
- CCDC78 (coiled-coil domain containing 78)
- CFL2 (cofilin 2)
- CLIP1 (CAP-Gly domain containing linker protein 1)
- COL6A1 (collagen type VI alpha 1 chain)
- COL6A2 (collagen type VI alpha 2 chain)
- COL6A3 (collagen type VI alpha 3 chain)
- CUL3 (cullin 3)
- DAG1 (dystroglycan 1)
- DES (desmin)
- DNM2 (dynamin 2)
- DNM3 (dynamin 3)
- FKRP (fukutin related protein)
- FLNC (filamin C)
- GFPT1 (glutamine--fructose-6-phosphate transaminase 1)
- HACD1 (3-hydroxyacyl-CoA dehydratase 1)
- HDAC4 (histone deacetylase 4)
- HSPB8 (heat shock protein family B (small) member 8)
- IL6 (interleukin 6)
- ISCU (iron-sulfur cluster assembly enzyme)
- JPH2 (junctophilin 2)
- KBTBD13 (kelch repeat and BTB domain containing 13)
- KLHL40 (kelch like family member 40)
- KLHL41 (kelch like family member 41)
- LAMP2 (lysosome associated membrane protein 2)
- LDB3 (LIM domain binding 3)
- LMNA (lamin A/C)
- LMOD3 (leiomodin 3)
- MAMLD1 (mastermind like domain containing 1)
- MAP3K20 (mitogen-activated protein kinase kinase kinase 20)
- MAPT (microtubule associated protein tau)
- MBNL1 (muscleblind like splicing regulator 1)
- MEGF10 (multiple EGF like domains 10)
- MSTN (myostatin)
- MTM1 (myotubularin 1)
- MTMR1 (myotubularin related protein 1)
- MTMR12 (myotubularin related protein 12)
- MTMR14 (myotubularin related protein 14)
- MTMR2 (myotubularin related protein 2)
- MTMR3 (myotubularin related protein 3)
- MTMR4 (myotubularin related protein 4)
- MTMR6 (myotubularin related protein 6)
- MYH7 (myosin heavy chain 7)
- MYO18B (myosin XVIIIB)
- MYOT (myotilin)
- MYPN (myopalladin)
- NEB (nebulin)
- ORAI1 (ORAI calcium release-activated calcium modulator 1)
- PIKFYVE (phosphoinositide kinase, FYVE-type zinc finger containing)
- PTEN (phosphatase and tensin homolog)
- PYROXD1 (pyridine nucleotide-disulphide oxidoreductase domain 1)
- RYR1 (ryanodine receptor 1)
- SBF1 (SET binding factor 1)
- SBF2 (SET binding factor 2)
- SCN4A (sodium voltage-gated channel alpha subunit 4)
- SDHB (succinate dehydrogenase complex iron sulfur subunit B)
- SELENON (selenoprotein N)
- SPEG (striated muscle enriched protein kinase)
- SPINK1 (serine peptidase inhibitor Kazal type 1)
- STIM1 (stromal interaction molecule 1)
- SYNE2 (spectrin repeat containing nuclear envelope protein 2)
- TMOD1 (tropomodulin 1)
- TNNT1 (troponin T1, slow skeletal type)
- TNNT2 (troponin T2, cardiac type)
- TPM1 (tropomyosin 1)
- TPM2 (tropomyosin 2)
- TPM3 (tropomyosin 3)
- TPM4 (tropomyosin 4)
- TTN (titin)
- WASL (WASP like actin nucleation promoting factor)
